VEZF1 (vascular endothelial zinc finger 1)
Homo sapiens, ChEA3 tissue library, heart

Content: genes co-expressed with the factor in samples of this tissue

Co-expressed genes (300):
EPC2, FOXJ3, GUF1, DYRK1A, KPNA4, IKZF5, MSL2, RCOR3, NR2C1, TAF9B, KIAA1143, MTPAP, TNRC6C, PHF10, BICRAL, RNF38, KBTBD2, USP46, ARMC8, MED21, RAD1, TNRC6A, RIC8B, RPRD2, ABI2,
KLHDC10, SLAIN2, MARCHF6, SFMBT1, ZNF507, USP7, RRP15, DNAJC21, EMSY, CCNI, TEFM, PPP2R5C, TRMT13, RBM28, QRSL1, ZNF577, FBXO34, WDR20, SYNJ1, MSI2, CBR4, VPS36, YIPF6, COX15, SNRNP48,
KMT5B, CNOT4, PRMT3, TCAIM, SEC24B, NR2C2, PHACTR4, MED17, USP38, MTRF1, CCNT2, ARL14EP, ATG14, UBR7, MTNAP1, MRTFB, CLPX, ZCCHC14, ASF1A, GCFC2, H2AZ2, CLDND1, CUL4A, APPL1, PPP1CC,
DPP8, ARMC1, RBM26, RBSN, LIN52, GPBP1, UBE4A, MTMR9, OTUD4, ELF2, GPATCH8, TEAD1, LARP1B, UBN2, NDUFAF6, BRD10, PPP4R3A, USP16, SUPT7L, TJP1, RBM27, FMR1, C1orf21, PHAF1, CEP95,
GZF1, ZNF33A, PTCD2, ZNF542P, SLC25A40, PPID, NCOA2, AEBP2, SCYL3, HOMER1, SLC38A1, RAD21, ZNF682, ZFR, NAPG, LATS1, TAF4, C9orf72, OPA1, DDX59, ZNF480, SAV1, MTMR10, ZSCAN26, N4BP1,
C5orf22, LCLAT1, SNX1, SATB1, BTRC, SRRD, VAPA, ING3, RNF168, TOMM70, ATE1, STARD7, TENT2, TADA1, MRPS30, AFF1, TUBE1, DHX35, ZNF532, UBE2G1, ERI2, RCBTB1, EPM2AIP1, GIGYF2, ITCH,
RBM33, ATXN2, AGO4, MXI1, TTF1, OSBPL1A, BPNT2, NHLRC2, PABIR1, TSPAN12, KPNA3, WAC, FASTKD2, GATAD2B, DDHD2, AGFG1, SOS2, LIN54, MLLT10, ZNF41, KANSL2, DCAF1, ZNF776, IPO7, FOXJ2,
KRIT1, ETV3, KIF21A, APOOL, OGA, ALS2, PDZD8, KIF1B, PCCA, VEZT, UFL1, FBXL3, NUP153, SH3GLB1, FBXO3, ABCD3, ZMYND11, CLK4, MDM4, EIF5, TAPT1, DCLRE1A, TMED8, ZMYM5, ICE1,
PPP2R3A, HTATSF1, BKGD, PRP4K, HAT1, RPRD1B, ATL2, ZMYM6, ZSCAN9, POLR3F, SAR1B, ANKRD46, FAM217B, RCHY1, GNPDA2, PRKAB2, HSPA9, YAF2, FASTKD5, SP1, ZFP91, PEX13, ICE2, MMGT1, MRPL42,
RBM18, RNF19A, ZNF318, NADK2, TSEN15, KTN1, DDX1, DRC3, PIGC, CLDN12, EIF4G2, GPALPP1, NAA30, ZBTB26, C2orf68, SERTAD2, OTUD3, EIF2A, THAP12, SLK, CDK5RAP2, CCSER2, LIN7A, MAPK8, GIT2,
TMCC1, MMUT, HIPK1, SGCB, ABRAXAS2, HSD17B4, LYRM2, CRYZL1, ZDHHC17, ZNF181, PTPN21, ZDHHC15, SPG11, AP5M1, DRC8, ZNF615, SENP2, FAM76A, LZIC, TMLHE, GID4, DMTF1, AFG1L, EXOG, CCDC91,
PIK3C2B, SETD2, RMDN1, COG5, MAPK1IP1L, AVIL, ANGEL2, LRPPRC, TFDP2, PCMTD2, CGGBP1, ERC1, PRDM2, FCHSD2, BAG5, LRRFIP1, DNAJC15, SLC30A9, USP25, POLR2M, VN1R1, SECISBP2, KIF3A, SLX4IP, ZC3H8
